LPA(0:0/18:0)
Homo sapiens, Harmonizome dataset HMDB Metabolites of Enzymes

Link: http://www.hmdb.ca/metabolites/HMDB07850
Set type: metabolite
Association: protein-metabolite associations by manual literature curation
Measurement: association by literature curation

Genes (41):
ACP6, AGK, AGPAT1, AGPAT2, AGPAT3, AGPAT4, AGPAT5, CDS1, CDS2, DGKA, DGKB, DGKD, DGKE, DGKH, DGKI, DGKQ, DGKZ, ENPP2, GPAT3, GPAT4, GPLD1, LCLAT1, LIPH, LIPI, LPAR1,
LPAR2, LPAR3, LPAR4, LPAR5, LPAR6, LPCAT1, LPCAT2, LPCAT4, LPGAT1, PLD2, PLPP1, PLPP2, PLPP3, PLPPR4, PTK2, PTK2B
